# resolution of meiotic recombination intermediates

Organism: Arabidopsis thaliana
Source: Gene Ontology annotations
Aspect: biological process
Evidence codes: IBA biological aspect of ancestor; IEA electronic annotation; IMP mutant phenotype

The cleavage and rejoining of intermediates, such as Holliday junctions, formed during meiotic recombination to produce two intact molecules in which genetic material has been exchanged.

Genes annotated directly (6):
- SHOC1 (shortage in chiasmata 1): acts upstream of or within, IMP PMID:18812090 | involved in, IMP PMID:21771883; IBA
- TOP3A (topoisomerase 3alpha): acts upstream of or within, IMP PMID:19096507
- AT1G12790 (DNA ligase-like protein): involved in, IMP PMID:21771883; IMP PMID:24656236; IEA; IBA
- RFC1 (replication factor C1): acts upstream of or within, IMP PMID:23144629
- RMI1 (recQ-mediated instability protein (DUF1767)): involved in, IMP PMID:19096507; IBA
- AtSPO22 (Tetratricopeptide repeat (TPR)-like superfamily protein): acts upstream of or within, IMP PMID:17530928

Genes annotated directly: involved in, IBA (10):
AT1G78790 AT5G39770 AT5G50930 EMB25 EME1A EME1B MUS81 RCK TOPII UVH1

Identifier: GO:0000712
Parent terms: is a meiosis I cell cycle process; part of reciprocal meiotic recombination
